microRNA set: GPAT4
Species: Homo sapiens
Database: miEAA, NPInter precursor

microRNAs (1):
- hsa-mir-1260b
